Organism: Rattus norvegicus
Source: Alliance of Genome Resources disease annotations
Evidence codes: IEA electronic annotation

Associated genes (2):
- Cyfip1 (cytoplasmic FMR1 interacting protein 1): marker via orthology, IEA based on CYFIP1 (Hsa)
- Magel2 (MAGE family member L2): implicated via orthology, IEA based on MAGEL2 (Hsa)

Disease: Schaaf-Yang syndrome
A syndrome characterized by delayed psychomotor development, impaired intellectual development, hypotonia, and behavioral abnormalities that has material basis in heterozygous mutation in the maternally imprinted gene MAGEL2 on chromosome 15q11.2.
Identifier: DOID:0111715
Synonyms: Chitayat-Hall syndrome; distal arthrogryposis with hypopituitarism, mental retardation, and facial anomalies; MAGEL2-related condition; MAGEL2-related Prader-Willi-like syndrome; MAGEL2-related PWLS; Prader-Willi-like syndrome
Parent terms: is a distal arthrogryposis; is a intellectual disability; is a Prader-Willi syndrome; is a Craniofacial Abnormalities; is a hypopituitarism
